TC Mps1 12
Homo sapiens, Probes & Drugs

Targets (5):
- CCNA2 (cyclin A2): biochemical pActivity 5.06
- CDK2 (cyclin dependent kinase 2): biochemical pActivity 5.06
- MAPK8 (mitogen-activated protein kinase 8): biochemical pActivity 6.64
- RPS27 (ribosomal protein S27): biochemical pActivity 8.19; cellular pActivity 6.88
- TTK (TTK protein kinase): biochemical pActivity 8.17; cellular pActivity 7.1
